GSTA3
Homo sapiens, Harmonizome dataset Pathway Commons Protein-Protein Interactions

glutathione S-transferase alpha 3. Cytosolic and membrane-bound forms of glutathione S-transferase are encoded by two distinct supergene families. These enzymes are involved in cellular defense against toxic, carcinogenic, and pharmacologically active electrophilic compounds. At present, eight distinct classes of the soluble cytoplasmic mammalian glutathione S-transferases have been identified: alpha, kappa, mu, omega, pi, sigma, theta and zeta. This gene encodes a glutathione S-tranferase belonging to the alpha class genes that are located in a cluster mapped to chromosome 6. Genes of the alpha class are highly related and encode enzymes with glutathione peroxidase activity. However, during evolution, this alpha class gene diverged accumulating mutations in the active site that resulted in differences in substrate specificity and catalytic activity. The enzyme encoded by this gene catalyzes the double bond isomerization of precursors for progesterone and testosterone during the biosynthesis of steroid hormones. An additional transcript variant has been identified, but its full length sequence has not been determined. [provided by RefSeq, Jul 2008] (NCBI Entrez Gene Database, 2940)

Link: http://www.ncbi.nlm.nih.gov/gene/2940
Set type: interacting protein
Association: protein-protein associations from low-throughput or high-throughput protein-protein interaction data
Measurement: association by data aggregation

Genes (2):
- APP (amyloid beta precursor protein)
- BAG3 (BAG cochaperone 3)
